Organism: Gallus gallus
Source: Gene Ontology annotations
Aspect: biological process
Evidence codes: IBA biological aspect of ancestor; IEA electronic annotation

Genes annotated directly (4):
- NDUFV1 (NADH:ubiquinone oxidoreductase core subunit V1): involved in, IEA
- NDUFV3 (NADH:ubiquinone oxidoreductase subunit V3): involved in, IBA
- NDUFB6 (NADH:ubiquinone oxidoreductase subunit B6): involved in, IBA; IEA
- NDUFS2 (NADH:ubiquinone oxidoreductase core subunit S2): involved in, IEA

Further genes annotated to more specific terms (49):
- COX5B (cytochrome c oxidase subunit 5B)
- MT-CO3
- NDUFA10 (NADH:ubiquinone oxidoreductase subunit A10)
- MT-ND2
- NDUFA8 (NADH:ubiquinone oxidoreductase subunit A8)
- MT-ND3
- CYCS (cytochrome c, somatic)
- ND5 (NADH dehydrogenase subunit 5)
- A0A8V0ZUL9
- NDUFB9 (NADH:ubiquinone oxidoreductase subunit B9)
- UQCRFS1 (ubiquinol-cytochrome c reductase, Rieske iron-sulfur polypeptide 1)
- COX7A2L (cytochrome c oxidase subunit 7A2 like)
- MT-ND1
- NDUFS6 (NADH:ubiquinone oxidoreductase subunit S6)
- A0A3Q3AUQ1
- A0A1L1RQ94
- NDUFB8 (NADH:ubiquinone oxidoreductase subunit B8)
- SDHD (succinate dehydrogenase complex subunit D)
- A0A8V0YFA0
- UQCRHL (ubiquinol-cytochrome c reductase hinge protein like)
- UQCR10 (ubiquinol-cytochrome c reductase, complex III subunit X)
- MT-ND6
- NDUFV2 (NADH:ubiquinone oxidoreductase core subunit V2)
- COX5A (cytochrome c oxidase subunit 5A)
- NDUFS7 (NADH:ubiquinone oxidoreductase core subunit S7)
- COX7C (cytochrome c oxidase subunit 7C)
- COX7A2 (cytochrome c oxidase subunit 7A2)
- NDUFS3 (NADH:ubiquinone oxidoreductase core subunit S3)
- MT-CYB
- COX6C (cytochrome c oxidase subunit 6C)
- SDHA (succinate dehydrogenase complex flavoprotein subunit A)
- UQCR11 (ubiquinol-cytochrome c reductase, complex III subunit XI)
- MT-ND5
- MT-ND4
- NDUFA11 (NADH:ubiquinone oxidoreductase subunit A11)
- NDUFB2 (NADH:ubiquinone oxidoreductase subunit B2)
- NDUFS8 (NADH:ubiquinone oxidoreductase core subunit S8)
- NDUFC2 (NADH dehydrogenase (ubiquinone) 1, subcomplex unknown, 2, 14.5kDa)
- UQCRQ (ubiquinol-cytochrome c reductase complex III subunit VII)
- CYTB (cytochrome b)
- COX8A (cytochrome c oxidase subunit 8A)
- UQCRB (ubiquinol-cytochrome c reductase binding protein)
- COX7B (cytochrome c oxidase subunit 7B)
- COX4I1 (cytochrome c oxidase subunit 4I1)
- NDUFS1 (NADH:ubiquinone oxidoreductase core subunit S1)
- COX6A1 (cytochrome c oxidase subunit 6A1)
- NDUFB3 (NADH:ubiquinone oxidoreductase subunit B3)
- SDHC (succinate dehydrogenase complex subunit C)
- ND2 (NADH dehydrogenase subunit 2)

GO term: mitochondrial ATP synthesis coupled electron transport
The transfer of electrons through a series of electron donors and acceptors, generating energy that is ultimately used for synthesis of ATP, as it occurs in the mitochondrial inner membrane or chloroplast thylakoid membrane.
Identifier: GO:0042775
Parent terms: is a ATP synthesis coupled electron transport
Child terms with annotated genes: mitochondrial electron transport, NADH to ubiquinone (25); mitochondrial electron transport, succinate to ubiquinone (3); mitochondrial electron transport, ubiquinol to cytochrome c (10); mitochondrial electron transport, cytochrome c to oxygen (16)
